positive regulation of calcium ion import across plasma membrane
Candida parapsilosis CDC317, Gene Ontology annotations

Any process that activates or increases the frequency, rate or extent of calcium ion import across plasma membrane.

Identifier: GO:1905665
Synonyms: up regulation of calcium ion import across plasma membrane; up-regulation of calcium ion import across plasma membrane; upregulation of calcium ion import across plasma membrane
Parent terms: is a positive regulation of calcium ion import; is a positive regulation of calcium ion transmembrane transport; is a regulation of calcium ion import across plasma membrane
Regulates: positively regulates calcium ion import across plasma membrane
Aspect: biological process
Evidence codes: IEA electronic annotation

Genes annotated directly (1):
- MKC1 (mitogen-activated serine/threonine-protein kinase): acts upstream of or within, IEA
